bicarbonate transport
Canis lupus familiaris, Gene Ontology annotations

The directed movement of bicarbonate into, out of or within a cell, or between cells, by means of some agent such as a transporter or pore.

Identifier: GO:0015701
Synonyms: hydrogencarbonate transport
Parent terms: is a transport
Aspect: biological process
Evidence codes: IBA biological aspect of ancestor; IEA electronic annotation; ISS sequence or structural similarity

Genes annotated directly (1):
- CFTR (CF transmembrane conductance regulator): involved in, IBA; IEA; ISS

Genes annotated directly: involved in, IBA; IEA (5):
- SLC4A3 (solute carrier family 4 member 3)
- SLC4A4 (solute carrier family 4 member 4)
- SLC4A7 (solute carrier family 4 member 7)
- SLC4A8 (solute carrier family 4 member 8)
- SLC4A9 (solute carrier family 4 member 9)

Genes annotated directly: involved in, IEA (18):
- BEST2 (bestrophin 2)
- BEST4 (bestrophin 4)
- CELSR3 (cadherin EGF LAG seven-pass G-type receptor 3)
- SLC26A1 (solute carrier family 26 member 1)
- SLC26A10 (solute carrier family 26 member 10)
- SLC26A7 (solute carrier family 26 member 7)
- SLC39A10 (solute carrier family 39 member 10)
- SLC39A12 (solute carrier family 39 member 12)
- SLC39A14 (solute carrier family 39 member 14)
- SLC39A4 (solute carrier family 39 member 4)
- SLC39A5 (solute carrier family 39 member 5)
- SLC39A6 (solute carrier family 39 member 6)
- SLC39A8 (solute carrier family 39 member 8)
- SLC4A1 (solute carrier family 4 member 1)
- SLC4A10 (solute carrier family 4 member 10)
- SLC4A11 (solute carrier family 4 member 11)
- SLC4A2 (solute carrier family 4 member 2)
- SLC4A5 (solute carrier family 4 member 5)
